TG(20:4(5Z,8Z,11Z,14Z)/20:3n6/18:3(9Z,12Z,15Z))
Homo sapiens, Harmonizome dataset HMDB Metabolites of Enzymes

Link: http://www.hmdb.ca/metabolites/HMDB54214
Set type: metabolite
Association: protein-metabolite associations by manual literature curation
Measurement: association by literature curation

Genes (34):
- P4HB (prolyl 4-hydroxylase subunit beta)
- APOE (apolipoprotein E)
- LIPC (lipase C, hepatic type)
- SLC27A1 (solute carrier family 27 member 1)
- CEL (carboxyl ester lipase)
- LIPA (lipase A, lysosomal acid type)
- APOA1 (apolipoprotein A1)
- PNLIPRP2 (pancreatic lipase related protein 2 (gene/pseudogene))
- CES1 (carboxylesterase 1)
- APOC3 (apolipoprotein C3)
- CPT1B (carnitine palmitoyltransferase 1B)
- MTTP (microsomal triglyceride transfer protein)
- PNLIPRP1 (pancreatic lipase related protein 1)
- APOB (apolipoprotein B)
- CD36 (CD36 molecule (CD36 blood group))
- DGAT2 (diacylglycerol O-acyltransferase 2)
- LPL (lipoprotein lipase)
- PNPLA3 (patatin like domain 3, 1-acylglycerol-3-phosphate O-acyltransferase)
- APOA5 (apolipoprotein A5)
- CPT2 (carnitine palmitoyltransferase 2)
- MGLL (monoglyceride lipase)
- LIPF (lipase F, gastric type)
- LIPG (lipase G, endothelial type)
- PLB1 (phospholipase B1)
- APOA4 (apolipoprotein A4)
- PNLIP (pancreatic lipase)
- DGAT1 (diacylglycerol O-acyltransferase 1)
- PNPLA4 (patatin like domain 4, phospholipase and triacylglycerol lipase)
- MOGAT3 (monoacylglycerol O-acyltransferase 3)
- CPT1A (carnitine palmitoyltransferase 1A)
- MOGAT1 (monoacylglycerol O-acyltransferase 1)
- MOGAT2 (monoacylglycerol O-acyltransferase 2)
- CETP (cholesteryl ester transfer protein)
- LIPE (lipase E, hormone sensitive type)
